Gene set: Simple lobule
Species: Mus musculus
Database: Enrichr library Allen Brain Atlas
Set type: genes expressed above or below the brain average in a brain structure
Resource: http://www.brain-map.org/

Up-regulated or higher (301):
A2m, Ablim1, Acot2, Acsbg1, Adra2c, Aff1, Ahr, Alpk2, Als2, Ankrd53, Dao, Appl2, Arap1, Arhgap28, Arhgap31, Arhgap33, Arhgap5, Asph, Astn2, Atn1, Atp2a3, Atp2b3, Atxn7l1, B3galnt2, B3gnt5,
Bcar1, Bhlha9, Btg1, C15ORF27, C15ORF41, C1ORF21, C3ORF58, Cadm3, Calb2, Card6, Casq2, Cbln1, Cbln3, Ccdc125, Cd300a, Cdc42bpa, Cdc42ep4, Cdh15, Cep295nl, Cep72, Cep76, Cercam, Chd7, Cherp, Chgb,
Chml, Chn2, Chst8, Clec16a, Cnksr3, Cnr1, Col18a1, Coro2b, Cpsf4l, Creg1, Crtam, Cyth3, Dgkd, Dnajc3, Dnm3, Dpf3, Dusp10, Dusp5, Dvl2, Efhb, Elovl4, En2, Erc1, Evx2, Exph5,
Fabp2, Fam107a, Fam107b, Fam117a, Fgf7, Fmod, Foxa2, Foxp4, Frs2, Fzd7, Gabra6, Galnt13, Gdf10, Gfm2, Gipc2, Git2, Gldn, Gng13, Gpr33, Gpr63, Gprc5c, Grid2, Grin2c, Grm4, H4c16,
Hacd1, Hbegf, Heatr5b, Hepacam, Hes3, Hey2, Hipk2, Hk2, Homer3, Hopx, Hsd11b1, Htr1b, Dap, Icmt, Iglon5, Il16, Impdh1, Ing5, Inpp5b, Itpripl2, Kcnc1, Kcnip1, Kcnk1, Kcnk10, Kcnn3,
Kcnt1, KIAA0247, KIAA1377, Kit, Kitl, Lcat, Lfng, Lgi4, Lgr4, Lhpp, Lhx1, Lin7a, LOC100507656, Ly6d, Man2a2, Max, Metrn, Mlph, Mmp24, Mmp25, Mmp27, Mpeg1, Mpp7, Mpzl1, Mtus1,
Mybpc3, Naa30, Nat8b-ps, Nbr1, Nek2, Neurod1, Nfe2, Nfia, Nobox, Ntn1, Nwd1, Odf2, Opn3, Or51b6, Osbp2, Otog, Paqr6, Pax3, Pax6, Pcbp4, Pcdhga2, Pcdhga8, Pcdhgc3, Pcgf2, Pcp2,
Pcsk6, Pde5a, Pelp1, Pepd, Pfas, Phactr4, Phc2, Pi16, Pim1, Pitpnm1, Piwil4, Pkp3, Pla2g2f, Plekhg6, Plin1, Plxdc1, Pogk, Polr3gl, Polr3k, Pou4f2, Pou5f1, Ppp6r2, Prag1, Prdm16, Prex2,
Prss57, Prune2, Psd2, Pspc1, Ptch1, Ptpn22, Ptprm, Ptprr, Ptprz1, Pycr1, Rab43, Rasal3, Rbm39, Rdh11, Reln, Rfx4, Rgl3, Rims2, Rnase12, Rnf19b, Rnf43, Rora, Rprd1b, Rps6ka1, Scarf1,
Sebox, Selenom, Selenon, Serpinb9, Ski, Slc16a11, Slc1a6, Slc20a2, Slc22a15, Slc22a4, Slc24a4, Slc25a18, Slc35c1, Slc41a3, Slc46a1, Slc4a4, Slc6a6, Slc9a3, Slc9a5, Smarcd2, Smg1, Snai1, Sned1, Snrk, Specc1,
Sphk2, Spry3, Srgap2, St3gal2, St8sia2, Stap2, Stk17b, Strn3, Svep1, Sybu, Syne1, Syt12, Syvn1, Tatdn3, Tesmin, Tex261, Them4, Timp4, Tjp2, Tmem109, Tmem145, Tmem234, Tmem41a, Tmem89, Tmem91,
Tnc, Trim3, Triobp, Trpc3, Tspan9, Ttll5, Ttpa, Ubn2, Unk, Vamp7, Vgll2, Vim, Wiz, Wnt3, Zbtb44, Zbtb46, Zfp219, Zfp36l1, Zfp583, Zfp687, Zfp846, Zfpm2, Zic1, Zic2, Zic4,
Zmiz1

Down-regulated or lower (300):
Acsl1, Actb, Actr10, Agpat4, Akap11, Mak, Amfr, Amotl1, Ampd2, Anapc2, Anapc5, Angel2, Ankrd10, Ankrd46, Ap2m1, Apc, Apc2, Hap1, Aplp1, Arf5, Arhgdia, Arl6ip1, Arpc1a, Arvcf, Asb7,
Asphd2, Atg5, Atp6v1a, Atp6v1h, Atp8b2, Begain, Bend5, Bex3, Bhlhb9, Blvra, Bmpr2, Brd8, Bscl2, Btrc, C15ORF57, C17ORF80, Cacna1h, Cacna2d1, Camta1, Capn7, Carhsp1, Carmil3, Caskin2, Castor2, Cbx5,
Cd200, Cdh8, Cdk9, Cdkn2c, Cer1, Chd5, Chga, Chrm3, Chrna7, Clptm1, Cmas, Col16a1, Cops6, Cox19, Cox7a2l, Cpne6, Cpsf2, Crtac1, Csmd3, Csnk1e, Csnk1g2, Cspg5, Cst3, Cstf2, Cul4b,
Cyp51, Dbnl, Ddhd1, Ddx39a, Dnajc13, Dnajc21, Dnajc24, Dpysl2, Dpysl5, Drc3, Dynll1, Eeig1, Eif3d, Eipr1, Elp3, Eml2, Enah, Ephb6, Erh, Evl, Fads3, Fam171b, Fam98c, Fbxl2, Fbxo3,
Fdps, Fig4, Flot2, Fscn1, Fsd1, Fto, Ftsj3, Fxyd6, Gabra3, Gabrg3, Galntl6, Gan, Gfra1, Gnb2, Gpc1, Gtf3c6, Gtpbp4, H2az1, Hdac3, Hectd2, Hk1, HMP19, Htr2c, Ica1l, Ids,
Insyn2a, Ipo4, Irx3, Jam3, Kctd4, Kdm4b, Keap1, KIAA0895, Kif1a, Mpp1, Klhdc8a, L1cam, Lrp3, Lrrc55, Lrrc7, Lta4h, Ly6h, Mapk11, Marcksl1, Matk, Mest, Mmachc, Mns1, Pfn2, Mycbp2,
Nap1l2, Necab2, Nipal3, Nme5, Noc3l, Nol12, Nol3, Nop56, Nrsn1, Nsfl1c, Nt5dc1, Ntpcr, Nxf1, Nxph1, Olfm2, Oprl1, P2ry12, Pak3, Pam, Pcdh11x, Pcsk1n, Pcyox1, Pdlim7, Pfdn5, Pgrmc1,
Phax, Phf12, Phlpp2, Pink1, Pip4p1, Pld3, Plekhm1, Pnma8b, Ppcdc, Ppia, Prkacb, Prkar1b, Prmt1, Psma7, Psmd1, Ptp4a3, Ptprn, Rab27b, Ralbp1, Ralyl, Rap1gds1, Rars1, Rasgrf2, Rcan2, Rcn2,
Rdx, Reep5, Resp18, Rgs17, Rgs4, Rhob, Rit2, Robo1, Rpf2, Rpl15, Rpl23, Rpl27a, Rpl37a, Rpl5, Rpl6, Rpl7a, Rpl8, Rps11, Rps16, Rps19, Rps21, Rps23, Rps24, Rps25, Rps28,
RPS4Y1, Rps6, Rps8, Rtn3, S100pbp, Sart3, Scarb2, Scoc, Sdf4, Sec61a2, Sez6l2, Sgsm1, Sgsm2, Shoc2, Sik3, Slc1a1, Slc22a17, Slc25a11, Slc25a12, Slc30a9, Slc6a11, Slc6a7, Slit2, Slitrk3, Smurf1,
Smyd2, Snapc1, Snca, Sntg1, Sod1, Ssbp4, Stard3nl, Stard4, Stmn1, Stx16, Stxbp6, Swi5, Syngr3, Tbc1d14, Tcea2, Tceal6, Tceal9, Tdrd7, Tfcp2, Tfpi, Thap4, Tmem179, Trerf1, Trex1, Trim63,
Tro, Trp53bp1, Tsen34, Tsr2, Ttc3, Tubb2a, Txndc5, Ube2n, Uchl1, Uqcrc1, Usp11, Usp29, Vcp, Vgf, Wdr35, Wdr47, Wdr6, Ylpm1, Zcchc12, Zdbf2, Zfp106, Zfp365, Zfp366, ZNF483, Zwint
